Organism: Homo sapiens
Source: Harmonizome dataset ENCODE Transcription Factor Binding Site Profiles (part 2 of 3)
Set type: transcription factor binding site profile
Association: gene-transcription factor binding site profile associations by binding of transcription factor near transcription start site of gene in cell line
Measurement: transcription factor DNA-binding by ChIP-seq

Genes, continued:
HAS3 HASPIN HAUS3 HAUS5 HAUS6 HAUS7 HAX1 HBEGF HBP1 HBQ1 HCCS HCG11 HCG25 HCG4 HCN1 HCN2 HCN3 HCRT HCRTR1 HDAC10 HDAC11 HDAC3 HDAC4 HDAC5 HDAC6
HDAC7 HDAC8 HDDC3 HDGF HDGFL3 HDHD5 HDLBP HEATR3 HEATR5A HEBP1 HEBP2 HECA HECTD1 HECTD2 HECW2 HEG1 HELZ2 HEPACAM HEPACAM2 HEPN1 HERC3 HERC5 HERC6 HERPUD1 HES1
HES3 HES4 HES6 HEXB HEXIM1 HEXIM2 HEY1 HEY2 HEYL HFM1 HGF HGFAC HGSNAT HHAT HHEX HHIP HIBADH HIBCH HIC1 HIF1A HIF1AN HIGD2A HINT1 HINT2 HINT3
HIP1R HIPK1 HIPK2 HIPK3 HIRA HIVEP1 HIVEP2 HIVEP3 HLA-H HLA-L HLCS HLX HM13 HMBOX1 HMCES HMCN1 HMG20A HMGA1 HMGA2 HMGB3P1 HMGCR HMGN1 HMGN2 HMGN3 HMGXB3
HMGXB4 HMMR HMOX1 HMOX2 HMSD HNF1A-AS1 HNF1B HNRNPA0 HNRNPA3 HNRNPD HNRNPDL HNRNPF HNRNPH1 HNRNPH2 HNRNPH3 HNRNPK HNRNPL HNRNPLL HNRNPR HNRNPU HNRNPUL1 HNRNPUL2 HNRNPUL2-BSCL2 HOATZ HOMER3
HOMEZ HOOK2 HOXA10 HOXA10-HOXA9 HOXA4 HOXA5 HOXB5 HOXB8 HOXC10 HPCA HPCAL1 HPD HPS1 HPS3 HPS6 HPX HR HRAS HRCT1 HRK HROB HS1BP3 HS3ST1 HS3ST2 HS3ST3B1
HS6ST1 HSBP1L1 HSD11B2 HSD17B10 HSD17B11 HSD17B12 HSD17B14 HSD17B6 HSD3B7 HSD52 HSDL1 HSDL2 HSF2 HSF2BP HSF5 HSP90AB1 HSPA13 HSPA2 HSPA4L HSPB1 HSPH1 HTR1A HTR1B HTR1E HTR3B
HTR7 HTR7P1 HTRA4 HTT HTT-AS HUNK HYAL2 HYAL3 HYCC1 HYCC2 HYKK HYOU1 IARS1 IBA57 ICA1L ICAM1 ID2 IDE IDH1 IDH3G IDS IDUA IER2 IER3 IER3IP1
IER5L IFFO1 IFFO2 IFI27L2 IFI35 IFI6 IFIH1 IFITM2 IFITM5 IFNAR2 IFNG IFT122 IFT172 IFT22 IFT25 IFT27 IFT38 IFT46 IGBP1 IGF1 IGF1R IGF2 IGF2BP1 IGF2BP2 IGF2BP3
IGF2R IGFBP3 IGFBP4 IGFBP5 IGFBP6 IGFBP7 IGFBPL1 IGFLR1 IGSF11 IGSF22 IGSF9 IKBIP IKBKB IKBKE IKZF2 IL10RB IL12A IL12B IL13 IL13RA2 IL15 IL15RA IL17D IL17RB IL17RC
IL17REL IL18BP IL19 IL1RAP IL1RAPL1 IL1RAPL2 IL20 IL27 IL27RA IL36R IL40 IL6 IL6R IL6ST IL7 ILDR2 ILF2 ILK ILKAP IMMP2L IMP3 IMP4 IMPA2 INA INAFM1
INAVA INCENP ING1 ING2 ING5 INHA INHBB INHBE INIP INKA1 INKA2 INO80 INO80D INPP1 INPP4A INPP4B INPP5A INPP5D INPP5E INPP5F INPP5K INPPL1 INSIG1 INSIG2 INSL6
INSM2 INSR INSRR INSYN2A INSYN2B INTS1 INTS10 INTS14 INTS15 INTS3 INTS6 INTS7 INTS8 INTS9 IP6K3 IPO13 IPO7 IPO8 IPO9 IQCB1 IQCE IQCK IQCN IQGAP1 IQGAP2
IRAG1 IRAG1-AS1 IRAK1 IRAK1BP1 IRAK2 IRAK4 IREB2 IRF1 IRF2 IRF2BP2 IRF2BPL IRF3 IRF9 IRGM IRGQ IRS1 IRS2 IRX4 IRX5 IRX6 ISCA2 ISCU ISG20 ISG20L2 ISLR2
ISOC1 IST1 ISY1 ISY1-RAB43 ISYNA1 ITFG1 ITFG2 ITGA1 ITGA10 ITGA2 ITGA3 ITGA4 ITGA6 ITGA8 ITGA9 ITGB1BP1 ITGB2 ITGB3 ITGB8 ITGBL1 ITLN2 ITM2B ITM2C ITPK1 ITPKB
ITPKC ITPR2 ITPRID2 ITPRIPL2 IVNS1ABP IWS1 IZUMO4 JADE1 JADE2 JADE3 JAG1 JAG2 JAK2 JAM2 JARID2 JDP2 JKAMP JMJD1C JMJD6 JMJD8 JMY JOSD1 JRK JUN JUND
JUP KANK1 KAT2B KAT5 KAT6B KATNB1 KATNBL1 KAZALD1 KBTBD13 KBTBD3 KCNA2 KCNA7 KCNAB2 KCNB1 KCNC1 KCNC3 KCND1 KCND2 KCNE1 KCNE2 KCNF1 KCNG3 KCNG4 KCNH1 KCNH4
KCNH8 KCNIP2 KCNJ11 KCNJ18 KCNJ2 KCNJ5-AS1 KCNJ6 KCNJ8 KCNK12 KCNK13 KCNK15 KCNK5 KCNK6 KCNMA1 KCNN2 KCNQ1OT1 KCNQ3 KCNQ4 KCNQ5 KCNS2 KCNS3 KCNT1 KCTD11 KCTD12 KCTD15
KCTD17 KCTD18 KCTD19 KCTD2 KCTD20 KCTD3 KCTD6 KCTD8 KDELR1 KDELR3 KDM1A KDM1B KDM2A KDM2B KDM3A KDM3B KDM5C KDM6A KDM6B KDM7A KEAP1 KHDC1 KHDC4 KHDRBS3 KHK
KHNYN KHSRP KIAA0232 KIAA0319L KIAA0513 KIAA1191 KIAA1328 KIAA1549 KIAA1549L KIAA1671 KIF11 KIF13A KIF14 KIF1B KIF20A KIF20B KIF21A KIF22 KIF24 KIF26A KIF26B KIF27 KIF2A KIF5B KIF9
KIFAP3 KIFBP KIFC2 KIFC3 KIRREL1 KIRREL3-AS3 KISS1R KIT KITLG KIZ KL KLC2 KLC3 KLF1 KLF11 KLF16 KLF2 KLF4 KLF5 KLF7 KLHDC10 KLHDC2 KLHDC8B KLHDC9 KLHL12
KLHL15 KLHL18 KLHL2 KLHL20 KLHL22 KLHL26 KLHL27 KLHL29 KLHL3 KLHL30 KLHL42 KLHL7 KLHL8 KLK10 KLLN KMO KMT2D KMT2E KMT5A KMT5B KMT5C KNL1 KNOP1 KPNA3 KPNA6
KPTN KRABD3 KRABD5 KRCC1 KRI1 KRIT1 KRT15 KRT20 KRT8P41 KRTAP1-1 KRTAP5-10 KRTAP5-5 KRTAP7-1 KRTCAP2 KY KYAT1 KYNU L2HGDH L3HYPDH LACTB2 LAMA1 LAMA2 LAMA3 LAMA5 LAMB1
LAMB2 LAMC1 LAMC2 LAMC3 LAMTOR1 LAMTOR2 LAMTOR5 LANCL2 LAP3 LAPTM4A LAPTM4B LARP1B LARP6 LARP7 LASP1 LATS2 LBH LBP LBX2 LCA5L LCAT LCE1F LCMT1 LCN10 LCN2
LCN8 LCOR LCORL LCTL LDAF1 LDB1 LDHC LDLRAD4 LEMD2 LENEP LENG1 LENG9 LEO1 LETM1 LETM2 LETMD1 LGALS3BP LGI1 LGI4 LGR4 LGR6 LHB LHFPL2 LHFPL6 LHFPL7
LHPP LIAT1 LIG1 LIG3 LIG4 LIMD1 LIMD2 LIMK2 LIMS1 LIN52 LIN54 LIN7A LIN7B LIN7C LIN9 LINC00102 LINC00160 LINC00207 LINC00229 LINC00235 LINC00240 LINC00254 LINC00299 LINC00324 LINC00466
LINC00472 LINC00473 LINC00475 LINC00482 LINC00486 LINC00518 LINC00526 LINC00574 LINC00612 LINC01011 LINC01465 LINC01551 LINC01588 LINC01600 LINC01621 LINC01963 LINC02210 LINC02716 LINC02870 LINC02872 LINC02875 LINC02908 LINC02913 LINC03040 LINGO1
LIPT1 LIPT2 LIX1 LIX1L LKAAEAR1 LLGL2 LMBR1 LMBR1L LMBRD1 LMCD1 LMNB1 LMNB2 LMO1 LMOD1 LMOD3 LMTK2 LNPEP LNX2 LOC100128076 LOC100128164 LOC100128239 LOC100128531 LOC100129361 LOC100129620 LOC100130093
LOC100130417 LOC100130950 LOC100130987 LOC100131655 LOC100132111 LOC100132352 LOC100132356 LOC100132891 LOC100133286 LOC100192426 LOC100268168 LOC100271832 LOC100287042 LOC100288069 LOC100288181 LOC100289561 LOC100289656 LOC100294362 LOC100499194 LOC100505478 LOC100505549 LOC100505622 LOC100505658 LOC100505666 LOC100505795
LOC100505978 LOC100506023 LOC100506368 LOC100506474 LOC100506746 LOC100506804 LOC100507140 LOC100507250 LOC100507373 LOC100507424 LOC100507501 LOC100507577 LOC100507600 LOC100630918 LOC100630923 LOC100652770 LOC113230 LOC145783 LOC148413 LOC150776 LOC153684 LOC154761 LOC256880 LOC283194 LOC283299
LOC283335 LOC283731 LOC284009 LOC284023 LOC284080 LOC284632 LOC284837 LOC284950 LOC285626 LOC285847 LOC286059 LOC286190 LOC286238 LOC339529 LOC339593 LOC344967 LOC375196 LOC389247 LOC389765 LOC399815 LOC401463 LOC439994 LOC440028 LOC440117 LOC440600
LOC440700 LOC554223 LOC63930 LOC642236 LOC642852 LOC643542 LOC643923 LOC644838 LOC644961 LOC645513 LOC646762 LOC646903 LOC646938 LOC646999 LOC648691 LOC648987 LOC653486 LOC727710 LOC727896 LOC728084 LOC728392 LOC728743 LOC729506 LOC729609 LOC729970
LOC730101 LOC730102 LOC730668 LOC81691 LOC90784 LOC91450 LOC93622 LOH12CR2 LONP1 LONRF2 LOX LOXHD1 LOXL1 LPAR1 LPCAT1 LPCAT3 LPCAT4 LPGAT1 LPIN1 LPIN3 LPXN LRATD1 LRATD2 LRCH1 LRCH4
LRFN2 LRFN4 LRIF1 LRIG1 LRIG2 LRP1 LRP10 LRP11 LRP4 LRRC1 LRRC10B LRRC15 LRRC2 LRRC20 LRRC36 LRRC37A3 LRRC3C LRRC4 LRRC41 LRRC42 LRRC45 LRRC46 LRRC49 LRRC4C LRRC58
LRRC59 LRRC71 LRRC75A LRRC8A LRRC8C LRRC8C-DT LRRC8D LRRFIP1 LRRFIP2 LRRK1 LRRN3 LRRTM2 LRRTM3 LRWD1 LSG1 LSM11 LSM14B LSM4 LSM6 LSMEM1 LSS LTB4R LTB4R2 LTBP1 LTBP2
LTBP3 LTBP4 LTBR LUC7L LUC7L2 LURAP1L LUZP1 LXN LY6K LYL1 LYN LYNX1 LYPD1 LYPD6 LYPLAL1 LYRM2 LYRM4 LYRM9 LYSET LYSMD1 LYSMD3 LYST LZIC LZTR1 LZTS2
M6PR MACF1 MACO1 MACROD1 MACROH2A2 MAD2L1 MADCAM1 MADD MAF MAF1 MAFA MAFB MAFF MAFG MAFG-AS1 MAGEA8 MAGED1 MAGEH1 MAGEL2 MAGI1 MAGIX MAIP1 MALAT1 MALL MALT1
MAML2 MAML3 MAMLD1 MAN1A1 MAN1C1 MAN2A1 MAN2A2 MAN2B2 MAN2C1 MANSC1 MAOA MAP1LC3B MAP1LC3C MAP2 MAP2K1 MAP2K7 MAP3K10 MAP3K12 MAP3K13 MAP3K14 MAP3K20 MAP3K3 MAP3K4 MAP3K5 MAP3K6
MAP4 MAP4K2 MAP4K4 MAP4K5 MAP6D1 MAP7 MAPK1 MAPK11 MAPK14 MAPK1IP1L MAPK3 MAPK8 MAPK8IP3 MAPK9 MAPKAPK3 MAPKBP1 MAPT MARCHF2 MARCHF3 MARCHF5 MARCHF7 MARCHF8 MARCHF9 MARCKS MARCKSL1
MARF1 MARK2 MARK2P9 MARK3 MARVELD1 MARVELD2 MAST1 MASTL MAT1A MAT2A MAT2B MATCAP1 MATCAP2 MATK MATN1 MATN2 MATN4 MAU2 MAVS MAX MAZ MB MBD1 MBD2 MBD3
MBD4 MBD5 MBD6 MBLAC2 MBOAT1 MBOAT2 MBOAT7 MBTPS1 MBTPS2 MC1R MC3R MC5R MCAM MCF2L MCF2L-AS1 MCFD2 MCHR1 MCIDAS MCM10 MCM3 MCM3AP MCM3AP-AS1 MCM6 MCM9 MCTP1
MCTS2 MCUR1 MDC1 MDGA1 MDM2 MDN1 MDP1 ME3 MEAF6 MEAK7 MECOM MECR MED11 MED12L MED13 MED13L MED14 MED17 MED18 MED20 MED22 MED23 MED26 MED28 MED4
MEF2A MEF2D MEG3 MEGF10 MEGF11 MEGF8 MEIOC MELTF MELTF-AS1 MEMO1 MERTK MESD MESP1 MESP2 MEST MESTIT1 MET METAP1 METAP1D METRN METTL13 METTL14 METTL17 METTL21A METTL23
METTL25 METTL25B METTL26 METTL2A METTL2B METTL4 METTL5 METTL6 METTL8 MEX3B MEX3C MFAP3L MFF MFGE8 MFHAS1 MFNG MFSD11 MFSD12 MFSD8 MGA MGARP MGAT2 MGAT4A MGAT5B MGC12916
MGC16025 MGC16275 MGC45800 MGC72080 MGLL MGME1 MGRN1 MGST3 MICAL1 MICAL2 MICAL3 MICALL1 MICU3 MIDEAS MIDN MIEF1 MIEN1 MIER1 MIER3 MIF MIF4GD MIMS1 MINAR1 MINDY1 MINDY2
MINPP1 MIPEP MIPOL1 MIR1-1HG MIR100HG MIR101-1 MIR1181 MIR1204 MIR122 MIR1224 MIR1226 MIR1238 MIR124-3 MIR1243 MIR1245A MIR1245B MIR1247 MIR1252 MIR126 MIR1260B MIR1281 MIR1282 MIR1287 MIR129-1 MIR1306
MIR130A MIR1322 MIR1343 MIR138-1 MIR141 MIR142 MIR143 MIR145 MIR148B MIR152 MIR153-1 MIR1538 MIR155HG MIR17 MIR17HG MIR184 MIR18A MIR1908 MIR191 MIR1915 MIR1915HG MIR193A MIR200C MIR22 MIR2277
MIR22HG MIR2392 MIR24-1 MIR25 MIR26A1 MIR2861 MIR29A MIR3074 MIR3128 MIR3130-1 MIR3130-2 MIR3131 MIR3155A MIR3155B MIR3158-1 MIR3158-2 MIR3167 MIR3185 MIR3188 MIR3189 MIR3190 MIR3191 MIR3197 MIR3198-2 MIR3199-1
MIR3199-2 MIR31HG MIR320B1 MIR330 MIR33B MIR34B MIR34C MIR3529 MIR3591 MIR3609 MIR3610 MIR3613 MIR3614 MIR3615 MIR3618 MIR3648-1 MIR3651 MIR3654 MIR365A MIR3661 MIR3663 MIR3678 MIR3684 MIR3687-1 MIR375
MIR378D2 MIR3907 MIR3913-1 MIR3913-2 MIR3917 MIR3925 MIR3939 MIR3940 MIR3960 MIR3976 MIR425 MIR4253 MIR4254 MIR4258 MIR4262 MIR4281 MIR4322 MIR4323 MIR4439 MIR4443 MIR4466 MIR4472-2 MIR4488 MIR449A MIR449B
MIR449C MIR4500HG MIR4505 MIR4513 MIR4514 MIR4515 MIR4519 MIR4520-1 MIR4520-2 MIR4531 MIR4536-1 MIR4540 MIR4645 MIR4647 MIR4652 MIR4655 MIR4658 MIR4664 MIR4666A MIR4672 MIR4674 MIR4677 MIR4678 MIR4683 MIR4686
MIR4687 MIR4690 MIR4695 MIR4709 MIR4712 MIR4724 MIR4738 MIR4739 MIR4740 MIR4743 MIR4757 MIR4761 MIR4767 MIR4782 MIR4783 MIR4784 MIR4785 MIR4787 MIR484 MIR499A MIR499B MIR548A2 MIR548Q MIR548W MIR564
MIR567 MIR589 MIR601 MIR611 MIR614 MIR615 MIR618 MIR630 MIR636 MIR638 MIR646HG MIR663A MIR663B MIR675 MIR7-2 MIR708 MIR718 MIR759 MIR760 MIR762 MIR769 MIR770 MIR9-2HG MIR92B MIR93
MIR937 MIR942 MIRLET7I MIS18BP1 MISO1 MITD1 MITF MIX23 MIXL1 MKNK1 MKNK2 MKS1 MLEC MLF2 MLH1 MLKL MLLT1 MLLT10 MLLT11 MLNR MLST8 MLYCD MMAA MMGT1 MMP10
MMP11 MMP14 MMP16 MMP17 MMP19 MN1 MND1 MOAP1 MOB1A MOB1B MOB3A MOB3B MOGS MON1A MORC2 MORC2-AS1 MORC4 MORF4L1 MORF4L2 MORN3 MORN5 MOSMO MOSPD3 MOV10 MOXD1
MPC1 MPG MPLKIP MPND MPP2 MPP3 MPPED2 MPST MPV17 MPV17L2 MPZL1 MRAS MREG MRFAP1L1 MRGPRF MRGPRG MRGPRG-AS1 MRGPRX4 MRM1 MRNIP MROH6 MROH8 MRPL1 MRPL10 MRPL11
MRPL12 MRPL14 MRPL17 MRPL20 MRPL23 MRPL30 MRPL34 MRPL36 MRPL38 MRPL39 MRPL4 MRPL40 MRPL41 MRPL42 MRPL46 MRPL54 MRPL55 MRPL57 MRPL58 MRPS11 MRPS12 MRPS2 MRPS28 MRPS30 MRPS33
MRPS34 MRPS5 MRPS6 MRPS7 MRRF MS4A15 MS4A6E MS4A8 MSANTD3 MSC MSI1 MSL1 MSL3 MSL3B MSN MSRB1 MSRB3 MST1 MST1P2 MSX1 MSX2 MT1DP MT1IP MT2A MTCH2
MTDH MTERF1 MTF1 MTF2 MTFMT MTFP1 MTFR1 MTHFD1L MTHFD2 MTHFS MTMR10 MTMR11 MTMR3 MTMR4 MTMR6 MTMR9 MTMR9LP MTNAP1 MTNR1A MTOR MTRES1 MTREX MTRR MTSS1 MTX1
MTX2 MUC1 MUCL1 MUCL3 MUS81 MVB12A MVD MX2 MXD1 MXD4 MXI1 MXRA7 MYB MYBBP1A MYBL1 MYC MYCBP2 MYCBPAP MYCL MYCN MYCNOS MYD88 MYEOV MYH10 MYH16
MYH7B MYL12A MYL6 MYL6B MYL9 MYLIP MYLK-AS1 MYLK4 MYNN MYO15B MYO18A MYO19 MYO1B MYO1D MYO1F MYO1H MYO5A MYO7A MYO9A MYOCD MYOD1 MYOF MYOG MYOM3 MYORG
MYPOP MYRF MYSM1 MZT2A MZT2B N4BP1 N4BP2 N4BP2L2 NAA15 NAA20 NAA38 NAA40 NAA50 NAA80 NAAA NABP2 NACC2 NADK2 NAE1 NAGK NALF1 NALF2 NANOS1 NANS NAP1L1
NAPA NAPB NASP NAXD NBEAL2 NBL1 NBN NBPF10 NBPF7P NBPF9 NBR1 NBR2 NCALD NCAM2 NCAPG2 NCBP1 NCBP2 NCBP3 NCDN NCEH1 NCF4 NCK1 NCK2 NCKAP1 NCKAP5
NCKIPSD NCOA2 NCOA3 NCOA4 NCOA5 NCOA6 NCOA7 NCOR1 NCOR2 NCR2 NCR3LG1 NCS1 NDC80 NDE1 NDNF NDRG1 NDRG3 NDST2 NDST3 NDUFA13 NDUFA6 NDUFA7 NDUFA8 NDUFAB1 NDUFAF3
NDUFAF4 NDUFAF6 NDUFAF7 NDUFB10 NDUFB11 NDUFB3 NDUFB6 NDUFB7 NDUFB9 NDUFC1 NDUFS2 NDUFS6 NDUFV1 NDUFV2 NECAB2 NECAP2 NECTIN1 NECTIN2 NECTIN3 NECTIN3-AS1 NEDD4 NEDD4L NEFM NEGR1 NEK1
NEK4 NEK5 NEK7 NEK8 NELFA NELFB NEMF NEO1 NES NETO2 NEU1 NEURL1B NEURL2 NEURL3 NEURL4 NEXMIF NEXN NFAT5 NFATC1 NFATC2 NFATC3 NFATC4 NFE2 NFE2L1 NFE2L2
NFE2L3 NFIB NFIC NFIL3 NFIX NFKB1 NFKB2 NFKBIA NFKBIE NFKBIL1 NFS1 NFU1 NFX1 NFYA NFYC NGDN NGFR NHEJ1 NHERF1 NHLRC1 NHLRC2 NHS NHSL1-AS1 NHSL2 NHSL3
NIBAN2 NICOL1 NID1 NIFK NIP7 NIPA1 NIPAL1 NIPAL3 NIPBL NIPSNAP2 NIT1 NKAIN2 NKD2 NKIRAS1 NKTR NKX2-1 NKX3-2 NLE1 NLGN1 NLRX1 NMB NME1 NME1-NME2 NME2 NME3
NME4 NME9 NMI NMNAT1 NMRAL1 NMRK1 NMT2 NMUR1 NNAT NOA1 NOAZFP NOB1 NOC3L NOC4L NOD1 NOG NOL11 NOL3 NOL4L NOL7 NOL9 NOM1 NOMO1 NOMO2 NOMO3
NONO NOP10 NOP14 NOP16 NOP53 NOTCH1 NOTUM NOXA1 NPAS2 NPAT NPBWR1 NPC1 NPC2 NPDC1 NPFF NPHP3 NPHP3-ACAD11 NPHP3-AS1 NPHP4 NPPA-AS1 NPPB NPPC NPR1 NPR2 NPR3
NPRL2 NPRL3 NPTX1 NPTXR NPY1R NPY4R NQO2 NR0B1 NR1D2 NR1H3 NR2C1 NR2C2 NR2F1 NR2F2 NR3C2 NR4A1 NR4A2 NR4A3 NR6A1 NRARP NRBF2 NRBP1 NRF1 NRG1 NRG2
NRGN NRIP2 NRN1L NRP1 NRP2 NRTN NRXN2 NSA2 NSD1 NSFL1C NSG1 NSG2 NSMAF NSMCE1 NSMCE4A NSUN2 NSUN4 NSUN6 NT5C NT5C1A NT5DC1 NT5DC2 NT5E NTAN1 NTAQ1
NTF3 NTHL1 NTMT1 NTRK1 NTRK2 NTRK3 NTS NTSR1 NTSR2 NUAK2 NUB1 NUBP2 NUCB1 NUDCD1 NUDCD2 NUDCD3 NUDT11 NUDT14 NUDT15 NUDT16L1 NUDT17 NUDT18 NUDT19 NUDT2 NUDT22
NUDT3 NUDT7 NUDT8 NUDT9 NUFIP1 NUGGC NUP107 NUP153 NUP205 NUP210L NUP210P1 NUP37 NUP43 NUP50 NUP98 NUS1 NUSAP1 NXN NXNL2 NXPH3 NXPH4 NXT1 NYAP1 OAF OARD1
OAT OBSL1 OC90 OCA2 OCIAD2 OCRL ODAD1 ODAD3 ODAD4 ODC1 ODR4 OGDHL OGFRL1 OGG1 OIP5 OLFML2A OLFML2B OLFML3 OMA1 OMP OPA1 OPN5 OPTN OR2A14 OR2L13
OR4K2 OR4S1 OR51B5 OR51E2 OR5T1 OR8B8 ORAI1 ORAI3 ORC1 ORC2 ORC3 ORC4 ORC6 OS9 OSBP OSBPL10 OSBPL11 OSBPL3 OSBPL5 OSBPL6 OSBPL7 OSBPL8 OSCP1 OSER1 OSGEPL1
OSGIN1 OSMR OSR1 OSTC OSTF1 OSTM1 OTOP2 OTP OTUD1 OTUD3 OTUD4 OTUD7B OTULINL OVCA2 OXR1 OXTR P2RX4 P2RY1 P2RY11 P2RY13 P2RY2 P3H1 P3H2 P3H3 P3H4
P4HA1 P4HA2 P4HA3 P4HTM PA2G4 PABIR1 PABPC1 PABPC1L PABPC4 PACS1 PACS2 PACSIN3 PAFAH1B1 PAFAH1B2 PAFAH2 PAG1 PAGR1 PAICS PAIP1 PAIP2 PAK1 PAK2 PAK6 PALM2AKAP2 PALM3
PALS2 PAM16 PAN2 PAN3 PAN3-AS1 PANK2 PAPOLA PAPPA PAQR4 PAQR8 PARD3 PARK7 PARL PARM1 PARP1 PARP10 PARP12 PARP14 PARP16 PARP3 PARP4 PARP6 PARPBP PARVA PASK
PATZ1 PAWR PAX2 PAX9 PAXBP1 PAXBP1-AS1 PBLD PBXIP1 PC PCBD2 PCBP1 PCBP1-AS1 PCBP2 PCCB PCDH1 PCDH10 PCDH12 PCDH18 PCDH7 PCDH8 PCDHA10 PCDHA2 PCDHA3 PCDHA4 PCDHA5
PCDHA6 PCDHA7 PCDHA8 PCDHAC1 PCDHB10 PCDHB11 PCDHB12 PCDHB13 PCDHB14 PCDHB15 PCDHB16 PCDHB18P PCDHB2 PCDHB3 PCDHB4 PCDHB5 PCDHB6 PCDHB7 PCDHB9 PCDHGA1 PCDHGA10 PCDHGA11 PCDHGA12 PCDHGA2 PCDHGA3
PCDHGA4 PCDHGA5 PCDHGA6 PCDHGA7 PCDHGA8 PCDHGA9 PCDHGB1 PCDHGB2 PCDHGB3 PCDHGB4 PCDHGB5 PCDHGB6 PCDHGB7 PCDHGC3 PCGF1 PCGF2 PCGF5 PCGF6 PCID2 PCIF1 PCM1 PCNA PCNAP1 PCNP PCNT
PCNX1 PCOTH PCP4 PCSK1 PCSK5 PCSK7 PCTP PDCD1 PDCD11 PDCD2 PDCD4 PDCD6IP PDCL PDE11A PDE3A PDE3B PDE4A PDE4B PDE5A PDE8A PDE9A PDGFA PDGFB PDGFC PDGFD
PDGFRA PDGFRB PDGFRL PDIA3P1 PDIA4 PDIK1L PDK2 PDLIM1 PDLIM2 PDLIM5 PDLIM7 PDP1 PDRG1 PDS5A PDS5B PDSS2 PDXK PDZD7 PDZD8 PDZD9 PDZRN3 PEAK1 PEAR1 PEBP4 PEDS1
PEDS1-UBE2V1 PEG10 PELI1 PELI2 PELI3 PELO PENK PER2 PES1 PEX1 PEX10 PEX2 PEX26 PEX5 PEX7 PFDN2 PFDN4 PFKFB4 PFKL PFKP PFN2 PFN3 PGAM1 PGAP2 PGAP3
PGAP4 PGCKA1 PGD PGM2 PGM2L1 PGP PGPEP1 PGRMC2 PHACTR4 PHAX PHC1 PHETA2 PHF19 PHF24 PHF7 PHF8 PHKA1 PHKA2 PHKB PHKG1 PHLDA1 PHLDA2 PHLDA3 PHLDB1 PHLDB3
PHLPP1 PHTF2 PHYH PHYHD1 PHYKPL PI4K2B PI4KA PIAS2 PIAS3 PIERCE1 PIEZO1 PIGB PIGC PIGF PIGH PIGK PIGL PIGN PIGO PIGP PIGV PIGW PIGX PIGY PIGZ
PIK3AP1 PIK3CA PIK3IP1 PIK3R1 PIK3R2 PIM1 PIM2 PIN1 PINK1 PINX1 PIP4K2B PIP4P2 PIP5K1C PIP5KL1 PIPOX PIR PISD PITPNA PITPNB PITPNC1 PITPNM1 PITPNM3 PITX3 PIWIL3 PJA2
PJVK PKD1L1-AS1 PKD2L2 PKDREJ PKHD1 PKIG PKM PKN1 PKN2 PKN3 PKNOX1 PKNOX2 PKP4 PLAGL1 PLAGL2 PLAUR PLBD2 PLCB1 PLCB2 PLCB3 PLCD3 PLCD4 PLCE1 PLCL1 PLCL2
PLCXD2 PLD1 PLEC PLEKHA2 PLEKHA3 PLEKHA5 PLEKHA6 PLEKHA7 PLEKHA8 PLEKHA8P1 PLEKHB2 PLEKHG1 PLEKHG2 PLEKHG4 PLEKHG7 PLEKHH3 PLEKHJ1 PLEKHO2 PLGRKT PLK1 PLK2 PLK3 PLK4 PLOD2 PLOD3
PLPP3 PLPP5 PLPP6 PLPPR4 PLPPR5 PLRG1 PLS3 PLSCR3 PLXDC1 PLXDC2 PLXNA2 PLXNA4 PLXNB3 PLXNC1 PLXND1 PMPCB PMS2 PMS2P3 PMS2P4 PMVK PNISR PNKD PNMT PNPLA2 PNPLA3
PNPLA4 PNPLA5 PNPLA6 PNPLA7 PNRC2 POC1B POC1B-GALNT4 PODN PODNL1 PODXL2 POFUT1 POFUT2 POFUT3 POFUT4 POGK POGLUT1 POGLUT2 POLA1 POLD2 POLD4 POLDIP2 POLDIP3 POLE3 POLG2 POLI
POLM POLQ POLR1A POLR1D POLR1F POLR1G POLR2A POLR2B POLR2C POLR2D POLR2H POLR2I POLR2J POLR2J2 POLR2J3 POLR2J4 POLR3A POLR3B POLR3E POLR3G POLR3H POLRMT POM121L2 POMK POMP
POMT1 POMT2 POP1 POP7 POPDC1 POPDC1-AS1 POPDC3 POU2AF3 POU2F1 POU2F2 POU2F3 POU3F1 POU4F2 POU6F1 PPA1 PPA2 PPARD PPARG PPAT PPBPP2 PPDPF PPFIA1 PPFIA3 PPFIBP1 PPFIBP2
PPIA PPIB PPIF PPIH PPIL4 PPIL6 PPL PPM1D PPM1F PPM1G PPM1H PPM1J PPM1K PPM1N PPME1 PPOX PPP1CA PPP1CB PPP1R14A PPP1R14B PPP1R21 PPP1R26 PPP1R3A PPP1R3B PPP1R3C
PPP1R3D PPP1R3E PPP1R42 PPP1R7 PPP1R8 PPP1R9A PPP1R9B PPP2CA PPP2CB PPP2R2A PPP2R5A PPP2R5E PPP3CA PPP3CA-DT PPP3CC PPP3R1 PPP4C PPP4R2 PPP4R3B PPP5C PPP6C PPP6R2 PPRC1 PPT1 PPY
PPY2P PRAC2 PRADC1 PRAF2 PRAME PRCC PRCD PRCP PRDM1 PRDM16 PRDM4 PRDM5 PRDM6 PRDM8 PRDX3 PRDX5 PRDX6 PREB PRECSIT PRELID1 PRELID2 PRELID3B PREP PRH1-PRR4 PRICKLE1
PRICKLE2 PRICKLE3 PRICKLE4 PRIM2 PRIMPOL PRKAA1 PRKAB1 PRKAB2 PRKACB PRKAG1 PRKAR1A PRKAR1B PRKAR2B PRKCD PRKCE PRKCG PRKCQ PRKCSH PRKD1 PRKD2 PRKRA PRLHR PRMT1 PRMT2IP PRMT3

Gene set: CTCF_IMR-90_hg19_1
